# NR5A1 (nuclear receptor subfamily 5 group A member 1)

Organism: Homo sapiens
Source: ChEA3, Enrichr query co-occurrence library
Content: the 300 genes that most often appear with the factor in gene lists submitted for enrichment analysis

Co-occurring genes (297):
NCOA3, BHLHE40, PXDN, EGR1, JUN, PKN1, FOS, MYC, PLEC, PTP4A3, HOOK2, DDR2, CEBPB, MRPS12, PDPK1, JUNB, PRNP, AURKB, STAT3, LRIG1, HSPB1, CDKN1A, NCOR2, HMGA1, FANCA,
TRAF3, RARA, ATF3, SMAD3, MRTFA, GNPDA1, HSP90AA1, POLR1B, LMNA, JUND, NFIC, ITM2C, PRKCSH, EFNA2, ACTB, VEGFA, RELA, CCND1, RUNX1, HSPA8, SREBF1, MRPS7, RXRA, VIM, CSTB,
HHAT, POLR1G, DNPEP, HOOK1, FGFR1, DUSP12, PKM, CTDSP2, AKT1, HIF1A, MYH9, EPRS1, DDIT4, SMARCA4, TCF7L1, MLF2, GAPDH, ESR1, TINAGL1, MELTF, STAT1, GDF15, FASN, SQSTM1, NR3C1,
PLPPR3, NR2F2, PITRM1, ALDOA, TRIM28, NR4A1, NDRG1, TP53, HSP90AB1, CACNA1A, MCM7, E2F1, PSMA7, NFKB1, DLEC1, ETS1, CEBPA, SLC2A1, HSPD1, EEF1D, KLF4, NAPSA, SOX9, SCRIB, FOSL2,
SGK1, ZFP36L1, ENO1, NPPC, IRS2, NFIX, KHSRP, EEF2, EGFR, ABCB1, ZYX, ID3, KCNH4, TXNIP, GNAS, FSCN1, HSPA5, FN1, ID1, GADD45G, NOTCH1, NPM1, ETS2, AHNAK, IRF1,
CTNNB1, MRPL41, COLEC11, FOXO3, BCL6, SRF, ID2, CELSR1, GATD3, CYC1, FLNB, ANK1, DPYSL2, ATF4, ANXA2, ACTG1, GRINA, SMIM29, NR4A2, UBC, MAX, GATA3, BOP1, EP300, HMOX1,
GATA2, IGF1R, DDIT3, NFE2L2, YWHAZ, CXCL10, ARHGDIA, ADRM1, CAV1, THBS1, CXCR4, PML, LGALS1, PUF60, MYBL2, SLC7A5, MYB, NR1H2, FADS1, BTG2, YBX1, GTPBP4, SRCAP, PARP1, CHD6,
CHEK2, FOSB, COL18A1, FKBP4, BCL3, PPARG, TCF7L2, H2AX, BCL2L1, E2F4, DUSP6, KLF6, NFIL3, CREB1, GPX4, CCND2, PGF, WT1, APOE, FKBP5, PTBP1, DHX15, CCN2, FOXO1, EGR2,
CKB, CEBPD, FTH1, FOXM1, PIM3, XBP1P1, MEF2C, NR2F1, CD44, TGIF1, NFKB2, GRN, CDK6, DGKZ, TUBB2A, RRM2, MEF2D, SERPINH1, RB1, PTK2, CCND3, NUCLEOLIN, ZFP36, NR1D1, LY6E,
APP, CREBBP, LEF1, RPL8, COL4A2, BRCA1, STIP1, NOL6, LDHA, BSG, TFRC, TGM2, NFKBIA, CDT1, HNRNPU, CD9, CITED2, ZC3H3, PCBP1, SRMS, NR2F6, PABPC1, SREBF2, AGRN, FLNA,
CLU, EPAS1, NFIB, PFN1, SP1, PPARD, HSPH1, STK11, MKNK2, JUP, DDOST, POLR2A, COL1A1, EGR3, FGFR3, EIF4EBP1, CALR, ILF3, NEURL1, IER3, ZFP36L2, GPC1, GC, GPX1, BCL2,
DNMT1, TOP2A, PIK3R1, PIGU, EPHX1, FYN, EIF4G1, CCN1, VSIG2, GNB2, RHOB, POLR2D, MAZ, MTCH1, CTSB, PRMT1, S100A9, CPSF1, VDR, ISYNA1, STAT5A, YBX3
